Organism: Homo sapiens
Source: Human Reference Atlas ASCT+B tables
Organ: allen brain
References: Bakken, Trygve E et al. 2021. “Comparative Cellular Analysis of Motor Cortex in Human, Marmoset and Mouse.” Nature 598 (7879): 111–19. https://doi.org/10.1038/s41586-021-03465-8.; https://doi.org/10.1038/s41586-021-03465-8

Gene markers (3):
- SAMD3 (sterile alpha motif domain containing 3)
- FAM163A (family with sequence similarity 163 member A)
- LOC101927668

Cell type: Exc L2 LAMP5 KCNG3, allen brain
Located in: Primary motor cortex
